Organism: Drosophila melanogaster
Source: Gene Ontology annotations
Aspect: biological process
Evidence codes: IBA biological aspect of ancestor

Genes annotated directly (1):
- spn-B (spindle B): involved in, IBA

GO term: t-circle formation
A telomere maintenance process that results in the formation of a telomeric circle, or t-circle. A t-circle is an extrachromosomal duplex or single-stranded circular DNA molecule composed of t-arrays. T-circles are involved in the control of telomere length via alternative-lengthening of telomeres (ALT) pathway and telomere rapid deletion (TRD).
Identifier: GO:0090656
Synonyms: telomeric circle formation
Parent terms: is a formation of extrachromosomal circular DNA; part of telomere maintenance via telomere trimming
